GO term: thylakoid
Organism: Arabidopsis thaliana
Source: Gene Ontology annotations
Aspect: cellular component
Further genes annotated only to more specific terms: 380
Evidence codes: EXP inferred from experiment; HDA high-throughput direct assay; IBA biological aspect of ancestor; IDA direct assay; IEA electronic annotation; TAS traceable author statement
A membranous cellular structure that bears the photosynthetic pigments in plants, algae, and cyanobacteria. In cyanobacteria thylakoids are of various shapes and are attached to, or continuous with, the plasma membrane. In eukaryotes they are flattened, membrane-bounded disk-like structures located in the chloroplasts; in the chloroplasts of higher plants the thylakoids form dense stacks called grana. Isolated thylakoid preparations can carry out photosynthetic electron transport and the associated phosphorylation.
Identifier: GO:0009579
Parent terms: is a intracellular membraneless organelle
Child terms with annotated genes: cytochrome b6f complex (6); plastid thylakoid (539); thylakoid lumen (81); photosynthetic membrane (457)

Genes annotated directly (230):
- ALB4: located in, IDA PMID:26265777
- ANNAT1: located in, HDA PMID:11826309
- ANNAT2: located in, HDA PMID:11826309
- AOR (Oxidoreductase, zinc-binding dehydrogenase family protein): located in, HDA PMID:16648217
- AOS: located in, HDA PMID:18633119
- AT1G07660: located in, HDA PMID:16648217
- AT1G07820: located in, HDA PMID:16648217
- AT1G09130: located in, HDA PMID:16648217
- AT1G12250: located in, HDA PMID:14729914
- AT1G15140: located in, HDA PMID:16648217
- AT1G32220: located in, HDA PMID:16648217
- AT1G56190: located in, HDA PMID:16648217
- AT1G64150: located in, EXP PMID:27020959; IEA
- AT1G64510: located in, HDA PMID:14729914
- AT1G67280: located in, HDA PMID:16648217
- AT1G76450: located in, HDA PMID:11826309; HDA PMID:14729914; HDA PMID:16648217
- AT1G77090: located in, HDA PMID:11826309; HDA PMID:16648217
- AT2G04039 (DUF2996 family protein): is active in, IBA | located in, IDA PMID:25728844
- AT2G27290: located in, IDA PMID:35831297
- AT2G28605: located in, HDA PMID:16648217
- AT2G35410: located in, HDA PMID:11826309
- AT2G35490 (Plastid-lipid associated protein PAP / fibrillin family protein): located in, HDA PMID:11826309; HDA PMID:14729914; HDA PMID:16648217
- AT2G37220 (RNA-binding (RRM/RBD/RNP motifs) family protein): located in, HDA PMID:11826309; HDA PMID:14729914; HDA PMID:16648217
- AT2G37660: located in, HDA PMID:16648217
- AT2G42130: located in, HDA PMID:11826309; HDA PMID:16648217
- AT2G43560: located in, HDA PMID:11826309; HDA PMID:16648217
- AT2G44920: located in, HDA PMID:11826309; HDA PMID:16648217
- AT3G10060: located in, HDA PMID:11826309; HDA PMID:14729914
- AT3G11630: located in, HDA PMID:11826309; HDA PMID:16648217
- AT3G15520: located in, HDA PMID:14729914; HDA PMID:16648217
- AT3G20390: located in, HDA PMID:16648217
- AT3G45930 (Histone superfamily protein): located in, HDA PMID:16648217
- AT3G46320: located in, HDA PMID:16648217
- AT3G47070: located in, HDA PMID:14729914
- AT3G52960: located in, HDA PMID:11826309; HDA PMID:16648217
- AT3G53730: located in, HDA PMID:16648217
- AT3G60370: located in, HDA PMID:11826309
- AT4G01150: located in, HDA PMID:18633119; IEA
- AT4G02530: located in, HDA PMID:11826309; HDA PMID:14729914; HDA PMID:16648217; HDA PMID:18633119
- AT4G13200: located in, HDA PMID:16648217
- AT4G17740: located in, HDA PMID:16648217
- AT4G22240: located in, HDA PMID:11826309; HDA PMID:14729914; HDA PMID:16648217
- AT4G24930: located in, HDA PMID:11826309; HDA PMID:16648217
- AT4G25370 (Double Clp-N motif protein): located in, HDA PMID:11826309
- AT4G36530: located in, IDA PMID:40036548
- AT5G07020: located in, HDA PMID:16648217
- AT5G08050 (wiskott-aldrich syndrome family protein, putative (DUF1118)): located in, HDA PMID:18633119
- AT5G11710: located in, HDA PMID:11826309
- AT5G13410: located in, HDA PMID:11826309
- AT5G14910: located in, HDA PMID:14729914
- AT5G19850: located in, IDA PMID:40036548
- AT5G19940: located in, IDA PMID:31596965
- AT5G42765: located in, HDA PMID:16648217
- AT5G52970: located in, HDA PMID:11826309; HDA PMID:16648217
- AT5G53490: located in, HDA PMID:11826309; HDA PMID:14729914; HDA PMID:16648217
- AT5G55330: located in, HDA PMID:14729914
- AT5G58330 (lactate/malate dehydrogenase family protein): located in, HDA PMID:16648217
- AT5G59690: located in, HDA PMID:16648217
- AT5G59970: located in, HDA PMID:16648217
- ATHM2: located in, HDA PMID:11826309; HDA PMID:14729914
- atpA: located in, HDA PMID:11826309; HDA PMID:14729914; HDA PMID:16648217; HDA PMID:18633119
- atpB: located in, HDA PMID:11826309; HDA PMID:14729914; HDA PMID:16648217; HDA PMID:18633119
- ATPC1: located in, HDA PMID:11826309; HDA PMID:14729914; HDA PMID:16648217; HDA PMID:18633119
- ATPD: located in, HDA PMID:11826309; HDA PMID:14729914
- atpE (ATP synthase CF1 epsilon subunit): located in, HDA PMID:14729914; HDA PMID:16648217; HDA PMID:18633119
- atpF: located in, HDA PMID:18633119
- ATPQ: located in, HDA PMID:14729914
- CA1: located in, HDA PMID:11826309; HDA PMID:16648217
- CAB1 (chlorophyll A/B binding protein 1): located in, HDA PMID:18633119
- CAB2: located in, HDA PMID:18633119
- CAB3: located in, HDA PMID:18633119
- CaS: located in, IDA PMID:18507772; HDA PMID:18633119
- CEST: located in, HDA PMID:14729914
- CLPP4: located in, HDA PMID:16648217
- CLPP5: located in, HDA PMID:16648217
- COX6B: located in, HDA PMID:14729914
- CP29: located in, HDA PMID:11826309; HDA PMID:16648217; IDA PMID:17991753
- CP33: located in, HDA PMID:16648217
- cpHsc70-1: located in, HDA PMID:11826309; HDA PMID:16648217
- cpHsc70-2: located in, HDA PMID:16648217
- CPN20: located in, HDA PMID:11826309; HDA PMID:14729914
- CPN60A: located in, HDA PMID:11826309; HDA PMID:16648217
- CSD2 (copper/zinc superoxide dismutase 2): located in, HDA PMID:16648217
- CSP41A: located in, HDA PMID:16648217
- CYP38: located in, HDA PMID:11826309; HDA PMID:16648217
- DEG1: located in, HDA PMID:11826309; HDA PMID:16648217
- DEG5: located in, HDA PMID:11826309; HDA PMID:16648217
- DEG8: located in, HDA PMID:16648217
- DRT112: located in, HDA PMID:11826309; HDA PMID:16648217
- EMB1241: located in, HDA PMID:16648217
- emb1473 (Ribosomal protein L13 family protein): located in, HDA PMID:11826309
- EMB3113: located in, HDA PMID:11826309
- EMB3119: located in, HDA PMID:16648217
- EMB3143: located in, HDA PMID:11826309
- EX1: located in, IDA PMID:35065075
- EX2: located in, IDA PMID:35065075
- FAD5: located in, TAS PMID:12068126
- FBA1: located in, HDA PMID:16648217
- FBA2: located in, HDA PMID:16648217
- FDH: located in, HDA PMID:11826309
- FER1: located in, HDA PMID:14729914
- FIB: located in, HDA PMID:11826309; HDA PMID:14729914; HDA PMID:16648217
- FIB4: located in, HDA PMID:11826309; HDA PMID:14729914; HDA PMID:16648217; HDA PMID:18633119
- FNR1: located in, HDA PMID:11826309; HDA PMID:14729914; HDA PMID:16648217; HDA PMID:18633119
- FNR2: located in, HDA PMID:16648217
- FSD1: located in, HDA PMID:11826309
- FSD2 (Fe superoxide dismutase 2): located in, IDA PMID:18996978
- FSD3: located in, IDA PMID:18996978
- FTSH8: located in, HDA PMID:18633119
- GDCH: located in, HDA PMID:11826309
- GS2 (glutamine synthetase 2): located in, HDA PMID:16648217
- GSTF8: located in, HDA PMID:16648217
- GSTF9: located in, HDA PMID:11826309; HDA PMID:16648217
- HCF106: located in, IDA PMID:10402459
- HCF136: located in, HDA PMID:11826309; HDA PMID:14729914; HDA PMID:16648217
- HIS4: located in, HDA PMID:16648217
- IM: is active in, IBA | located in, IDA PMID:9878632
- IMD3: located in, HDA PMID:16648217
- LHB1B1: located in, HDA PMID:18633119
- LHB1B2: located in, HDA PMID:18633119
- LHCA1: located in, HDA PMID:18633119
- LHCA2: located in, HDA PMID:18633119
- LHCA3: located in, HDA PMID:18633119
- LHCA4: located in, HDA PMID:18633119
- LHCB2.1: located in, HDA PMID:18633119
- LHCB2.2: located in, HDA PMID:18633119
- LHCB2.3: located in, HDA PMID:18633119
- LHCB3: located in, HDA PMID:18633119
- LHCB4.1: located in, HDA PMID:18633119
- LHCB4.2 (light harvesting complex photosystem II): located in, HDA PMID:18633119
- LHCB4.3: located in, HDA PMID:18633119
- LHCB5: located in, HDA PMID:18633119
- LHCB6: located in, IDA PMID:17991753; HDA PMID:18633119
- MOD1: located in, HDA PMID:11826309
- NCED5: located in, IDA PMID:12834401
- NDPK2: located in, HDA PMID:16648217
- NPQ4 (Chlorophyll A-B binding family protein): located in, HDA PMID:18633119
- OEP6: located in, HDA PMID:18633119
- PDE334: located in, HDA PMID:14729914; HDA PMID:18633119
- PDIL1-1: located in, HDA PMID:11826309
- petA: located in, HDA PMID:18633119; IEA
- petB: located in, HDA PMID:18633119
- PETC: located in, HDA PMID:14729914; HDA PMID:18633119
- petD: located in, HDA PMID:18633119
- PETE1 (plastocyanin 1): located in, HDA PMID:11826309; HDA PMID:16648217
- PGK1: located in, HDA PMID:16648217
- PGL34: located in, HDA PMID:11826309; HDA PMID:16648217
- PGR5-LIKE A: located in, IDA PMID:18243102; HDA PMID:18633119
- PHT4;1: located in, IDA PMID:18353780
- PIFI: located in, HDA PMID:16648217
- PLAT1: located in, HDA PMID:14729914; HDA PMID:16648217
- PLAT2: located in, HDA PMID:16648217
- PnsL1: located in, HDA PMID:11826309
- PnsL4: located in, HDA PMID:11826309
- Pnsl5: located in, HDA PMID:11826309
- PPa6: located in, HDA PMID:16648217
- PPD1: located in, HDA PMID:11826309; HDA PMID:14729914; HDA PMID:16648217
- PPD5: located in, HDA PMID:16648217
- PPD6: located in, HDA PMID:11826309
- PPL1: located in, HDA PMID:11826309
- PRK: located in, HDA PMID:16648217
- psaA: located in, HDA PMID:18633119; IEA
- psaB: located in, HDA PMID:18633119; IEA
- PSAD-1: located in, HDA PMID:18633119
- PSAD-2: located in, HDA PMID:11826309; HDA PMID:18633119
- PSAE-1 (Photosystem I reaction centre subunit IV / PsaE protein): located in, HDA PMID:11826309; HDA PMID:14729914; HDA PMID:18633119
- PSAE-2: located in, HDA PMID:18633119
- PSAF: located in, HDA PMID:18633119
- PSAG: located in, HDA PMID:18633119
- PSAH2: located in, HDA PMID:18633119
- PSAK: located in, HDA PMID:18633119
- PSAL: located in, HDA PMID:18633119
- PSAN: located in, HDA PMID:11826309; HDA PMID:14729914; HDA PMID:18633119
- PSAO: located in, IDA PMID:11801243; HDA PMID:18633119
- PSB27: located in, HDA PMID:11826309; HDA PMID:14729914; IEA
- PSB28: located in, HDA PMID:14729914; HDA PMID:16648217
- psbA: located in, HDA PMID:18633119
- psbB: is active in, IBA | located in, HDA PMID:18633119
- psbC: is active in, IBA | located in, HDA PMID:18633119
- psbD: located in, HDA PMID:18633119
- psbE: is active in, IBA | located in, HDA PMID:18633119
- psbF: is active in, IBA
- psbH: located in, HDA PMID:18633119
- psbL: is active in, IBA | located in, HDA PMID:18633119
- PSBO1: located in, HDA PMID:11826309; HDA PMID:14729914; IDA PMID:15722336; HDA PMID:16648217; 2 more
- PSBO2: located in, HDA PMID:11826309; HDA PMID:14729914; IDA PMID:15722336; HDA PMID:16648217; 2 more
- PSBP-1: located in, HDA PMID:11826309; HDA PMID:14729914; HDA PMID:16648217; HDA PMID:18633119
- PSBP-2: located in, HDA PMID:16648217
- PSBQ-2: located in, HDA PMID:11826309; HDA PMID:14729914; HDA PMID:18633119
- PSBQA (photosystem II subunit QA): located in, HDA PMID:11826309; HDA PMID:14729914; HDA PMID:18633119
- PSBR: located in, HDA PMID:18633119
- PSI-P: located in, HDA PMID:18633119; IEA
- PSRP2: located in, HDA PMID:11826309; HDA PMID:14729914; HDA PMID:16648217
- PSRP3/1: located in, HDA PMID:14729914
- PSRP5: located in, HDA PMID:14729914
- rbcL: located in, HDA PMID:11826309; HDA PMID:16648217; HDA PMID:18633119
- RBCS1A: located in, HDA PMID:11826309; HDA PMID:16648217
- RBCS1B: located in, HDA PMID:16648217
- RBCS2B: located in, HDA PMID:16648217
- RBCS3B (Ribulose bisphosphate carboxylase (small chain) family protein): located in, HDA PMID:16648217
- RBP31: located in, HDA PMID:11826309
- RCA: located in, HDA PMID:16648217; HDA PMID:18633119
- ROC4: located in, HDA PMID:16648217
- RPE: located in, HDA PMID:16648217
- RPL12-A: located in, HDA PMID:14729914; HDA PMID:16648217
- RPL12-C: located in, HDA PMID:11826309; HDA PMID:14729914; HDA PMID:16648217
- RPL27: located in, HDA PMID:11826309
- RPL4: located in, HDA PMID:11826309
- RPS1: located in, HDA PMID:16648217
- rps7 (ribosomal protein S7): located in, HDA PMID:11826309
- RRF: located in, HDA PMID:11826309
- SBPASE: located in, HDA PMID:16648217
- STN7: is active in, IBA | located in, IEA
- STN8: is active in, IBA | located in, TAS PMID:15729347; IDA PMID:16237446; IEA
- TAP38 (thylakoid-associated phosphatase 38): located in, IDA PMID:20126264
- TAPX: located in, HDA PMID:18633119
- TCTP: located in, HDA PMID:11826309
- TGG1: located in, HDA PMID:16648217
- THI1: located in, HDA PMID:16648217
- THM1 (thioredoxin M-type 1): located in, HDA PMID:11826309; HDA PMID:16648217
- Tic20-V: located in, IDA PMID:21874592
- TIM: located in, HDA PMID:16648217
- TL29: located in, HDA PMID:11826309
- TLP18.3: located in, HDA PMID:11826309; HDA PMID:18633119
- TRX z: located in, HDA PMID:16648217
- TRX-M4: located in, HDA PMID:11826309; HDA PMID:14729914; HDA PMID:16648217
- VAR1: located in, HDA PMID:18633119
- VAR2: located in, HDA PMID:14729914; HDA PMID:16648217; HDA PMID:18633119
- YCF37: located in, HDA PMID:14729914; HDA PMID:16648217
- ZKT: located in, IDA PMID:25587003

Genes annotated directly: located in, IEA (5):
AT4G37230, ycf4, AT1G52220, AT4G38100, SEN1
